Organism: Mus musculus
Source: Mouse Genome Informatics, Mammalian Phenotype annotations of single-gene genotypes

Genes whose perturbation gives this phenotype (1):
- Ccdc159 (coiled-coil domain containing 159): Ccdc159<em1Yingz>/Ccdc159<em1Yingz> PMID:38236177

Phenotype: increased elongated spermatid number
elevated numbers of elongated spermatids
Identifier: MP:0014637
Synonyms: elevated late spermatid numbers
Parent terms: is a abnormal elongated spermatid morphology; is a increased spermatid number
